sialyl
Homo sapiens, Harmonizome dataset GeneRIF Biological Term Annotations

Set type: biological term
Association: gene-biological term associations from literature-supported statements describing functions of genes
Measurement: association by literature curation

Genes (20):
- SERPING1 (serpin family G member 1)
- ST3GAL3 (ST3 beta-galactoside alpha-2,3-sialyltransferase 3)
- FUT4 (fucosyltransferase 4)
- MUC1 (mucin 1, cell surface associated)
- MGAT5 (alpha-1,6-mannosylglycoprotein 6-beta-N-acetylglucosaminyltransferase)
- ITGAM (integrin subunit alpha M)
- FUT3 (fucosyltransferase 3 (Lewis blood group))
- ST3GAL6 (ST3 beta-galactoside alpha-2,3-sialyltransferase 6)
- NEU1 (neuraminidase 1)
- PODXL2 (podocalyxin like 2)
- NEU4 (neuraminidase 4)
- ST3GAL4 (ST3 beta-galactoside alpha-2,3-sialyltransferase 4)
- MUC5AC (mucin 5AC, oligomeric mucus/gel-forming)
- FUT6 (fucosyltransferase 6)
- ICAM1 (intercellular adhesion molecule 1)
- SELE (selectin E)
- KRT19 (keratin 19)
- ST6GALNAC1 (ST6 N-acetylgalactosaminide alpha-2,6-sialyltransferase 1)
- MUC6 (mucin 6, oligomeric mucus/gel-forming (gene/pseudogene))
- NME1 (NME/NM23 nucleoside diphosphate kinase 1)
